Organism: Escherichia coli K-12
Source: Gene Ontology annotations
Aspect: molecular function
Evidence codes: IBA biological aspect of ancestor; IDA direct assay; IEA electronic annotation; IPI physical interaction

Genes annotated directly (7):
- cyoB (cytochrome bo3 subunit 1): enables, IDA PMID:11017202; IDA PMID:28538096
- dsbB (protein thiol:quinone oxidoreductase DsbB): enables, IDA PMID:10854438
- gcd (quinoprotein glucose dehydrogenase): enables, IDA PMID:14612441
- nuoM (NADH:quinone oxidoreductase subunit M): enables, IDA PMID:12730198; IBA
- poxB (pyruvate oxidase): enables, IEA
- ratA (ribosome association toxin RatA): enables, IEA
- sdhC (succinate:quinone oxidoreductase, membrane protein SdhC): enables, IDA PMID:9822661

Complexes and other annotated entities (2):
- Nitrate reductase A complex: enables, IPI PMID:25976528
- Nitrate reductase Z complex: enables, IDA PMID:2139607

GO term: ubiquinone binding
Binding to ubiquinone, a quinone derivative with a tail of isoprene units.
Identifier: GO:0048039
Synonyms: coenzyme Q binding
Parent terms: is a quinone binding
